# abnormal stapes posterior crus morphology

Organism: Mus musculus
Source: Mouse Genome Informatics, Mammalian Phenotype annotations of single-gene genotypes

any structural anomaly of the generally longer arching stem of the stapes that projects medially from the neck, forming the posterior border of the bone, and joins the flat, disc-like base

Genes whose perturbation gives this phenotype (1):
- Fgfr1 (fibroblast growth factor receptor 1): Fgfr1<Hspy>/Fgfr1<+> PMID:15630379

Identifier: MP:0030408
Synonyms: abnormal crus posterius stapedis morphology; abnormal stapes posterior limb morphology
Parent terms: is a abnormal stapes crus morpholgy
